# Retrognathia

Organism: Homo sapiens
Source: Harmonizome dataset DisGeNET Gene-Disease Associations
Set type: disease
Association: gene-disease associations curated from genetic association studies
Measurement: genetic association by data aggregation from genome-wide association and other genetic association studies

An abnormality in which the mandible is mislocalised posteriorly. (Human Phenotype Ontology, HP_0000278)

Genes (189):
TTN, DIS3L2, EDN1, TBX1, FRMPD4, AMER1, SMAD3, POLR1A, ORC1, RBBP8, SKI, ATP6V1A, CDC45, ADAMTS2, NALCN, MYH3, GLE1, CCDC88A, GMNN, LOX, PCNT, MGAT2, PSAT1, CTU2, PREPL,
PRRX1, UNC80, CPAP, ACTG1, POLR1C, DHCR24, CDT1, FARS2, ADAMTS3, ELN, NDUFB11, SETBP1, NUP88, AUTS2, MTM1, ANKRD11, LMNA, ACTB, ERF, RSPO2, DSTYK, COL13A1, FAT4, MOGS, INTU,
CREBBP, CEP152, MAMLD1, ESS2, ACTA1, FHL1, FUT8, ITGA8, ABAT, COL1A2, AP3D1, ARNT2, SMOC1, LBR, IBA57, CTBP1, KLHL7, COG7, GBA1, CEP135, EYA1, PUS7, DGCR8, DVL3, COL1A1,
ALG11, SUZ12, WNT5A, RSRC1, FOXE3, TGFBR1, NSDHL, RYR1, ARCN1, ATPAF2, DGCR6, BNC2, KAT6B, COG5, ASPH, SLC25A24, FOXP1, RNF113A, COX7B, TGFB2, TGFB3, MRPS22, ORC4, ERCC3, TMEM107,
SF3B4, ACTA2, GTF2E2, IGBP1, HDAC8, EP300, POLR3A, MYLK, ASXL1, TPM2, ABCC8, PRMT7, ASXL2, NSD1, HBA2, KIF7, ZEB2, TCTN3, TRIP11, COL3A1, CRPPA, SPEG, ATR, HSD17B4, HBA1,
ZC4H2, DGCR2, RPL5, PIEZO2, FZD2, SLC6A9, MYH8, ARID2, UBE3B, LTBP4, PHGDH, POLR1D, BCL11A, PRKG1, CCBE1, PLAGL1, FOXE1, EED, TMEM70, HYLS1, GTF2H5, CDC6, ZBTB24, ERCC2, BIN1,
WDR35, KPTN, IGF2, EZH2, MPLKIP, MYH11, FBN1, RARB, EMC1, HCCS, MAGEL2, NBN, DVL1, PMM2, SLC3A1, SIX1, NFIX, FTO, TGFBR2, ALG9, TCOF1, FANCB, MECP2, LGI4, MBD5,
IGF1R, CRLF1, RPS19, OTUD6B, SIX5, MAT2A, COL2A1, MYMK, TRIO, FAM20C, MFAP5, LAS1L, ZNHIT3, ORC6

Link: https://www.disgenet.org/browser/0/1/0/C3494422
